# Donohue Syndrome Progression (Hypothesis)

Organism: Homo sapiens
Source: Enrichr library Elsevier Pathway Collection
Set type: genes taking part in a curated pathway
Resource: http://www.transgene.ru/disease-pathways/

Genes (36):
ACACA, ACACB, AKT1, ELK1, FASN, FOXO1, FOXO3, GRB2, GSK3B, IGF1R, INS, INSR, IRS1, IRS2, JAK1, JAK2, LDLR, MAP2K1, MAP2K2, MAPK1, MAPK3, MAPKAPK2, MTOR, MYC, PDPK1,
RAF1, SH2B1, SH2B2, SHC1, SLC2A4, SOS1, SREBF1, SRF, STAT3, STAT5A, TBC1D4
